gastric ulcer
Drosophila melanogaster, Alliance of Genome Resources disease annotations

Ulceration of the GASTRIC MUCOSA due to contact with GASTRIC JUICE. It is often associated with HELICOBACTER PYLORI infection or consumption of nonsteroidal anti-inflammatory drugs (NSAIDS).

Identifier: DOID:10808
Synonyms: acute gastric ulcer with haemorrhage and perforation; acute gastric ulcer with hemorrhage and obstruction; acute gastric ulcer with hemorrhage and perforation; acute gastric ulcer with hemorrhage and perforation, with obstruction; acute gastric ulcer with hemorrhage and perforation, without mention of obstruction; acute gastric ulcer with hemorrhage AND with perforation but without obstruction
Parent terms: is a peptic ulcer disease
Evidence codes: IEA electronic annotation

Associated genes (32):
- Spn53F (Serpin 53F): implicated via orthology, IEA based on Agt (Rno)
- Spn28Da (Serpin 28Da): implicated via orthology, IEA based on Agt (Rno)
- Spn28B (Serpin 28B): implicated via orthology, IEA based on Agt (Rno)
- rl (rolled): implicated via orthology, IEA based on Mapk1 (Rno), Mapk3 (Rno)
- CatB (Catalase B): marker via orthology, IEA based on Cat (Rno)
- Timp (Tissue inhibitor of metalloproteases): marker via orthology, IEA based on Timp1 (Rno)
- foxo (forkhead box, sub-group O): marker via orthology, IEA based on Foxo4 (Rno)
- Nos (Nitric oxide synthase): marker via orthology, IEA based on Nos3 (Rno)
- Spn88Ea (Serpin 88Ea): implicated via orthology, IEA based on Agt (Rno)
- nan (nanchung): implicated via orthology, IEA based on Trpv1 (Rno)
- CG3556 (uncharacterized protein): marker via orthology, IEA based on CBLIF (Hsa)
- Spn27A (Serpin 27A): implicated via orthology, IEA based on Agt (Rno)
- Spn28F (Serpin 28F): implicated via orthology, IEA based on Agt (Rno)
- Spn55B (Serpin 55B): implicated via orthology, IEA based on Agt (Rno)
- Spn38F (Serpin 38F): implicated via orthology, IEA based on Agt (Rno)
- Tg (Transglutaminase): marker via orthology, IEA based on F13a1 (Rno)
- Spn47C (Serpin 47C): implicated via orthology, IEA based on Agt (Rno)
- Drice (Death related ICE-like caspase): marker via orthology, IEA based on Casp3 (Rno)
- CG7497 (uncharacterized protein): implicated via orthology, IEA based on Ptger1 (Rno)
- Dcp-1 (Death caspase-1): marker via orthology, IEA based on Casp3 (Rno)
- Spn88Eb (Serpin 88Eb): implicated via orthology, IEA based on Agt (Rno)
- Decay (Death executioner caspase related to Apopain/Yama): marker via orthology, IEA based on Casp3 (Rno)
- nec (necrotic): implicated via orthology, IEA based on Agt (Rno)
- Idua (alpha-L-iduronidase): marker via orthology, IEA based on Idua (Rno)
- Spn43Aa (Serpin 43Aa): implicated via orthology, IEA based on Agt (Rno)
- Hml (Hemolectin): implicated via orthology, IEA based on Muc5ac (Rno), Muc6 (Rno) | marker via orthology, IEA based on Muc5ac (Rno)
- Spn42Dc (Serpin 42Dc): implicated via orthology, IEA based on Agt (Rno)
- Mp (Multiplexin): marker via orthology, IEA based on Col18a1 (Rno)
- Spn42Dd (Serpin 42Dd): implicated via orthology, IEA based on Agt (Rno)
- Spn31A (Serpin 31A): implicated via orthology, IEA based on Agt (Rno)
- kay (kayak): implicated via orthology, IEA based on Fos (Rno)
- Cat (Catalase): marker via orthology, IEA based on Cat (Rno)
